Organism: Homo sapiens
Source: Harmonizome
Statements describing functions of genes distilled from biomedical publications

## thumbs
Genes: NOG, RPL11, RPL5

## pgsk3ss
Genes: AKT1, ARRB2, GSK3B

## sarcosine
Genes: ERBB2, MTHFR, PCA3, TMEFF2

## phenylephrine
A member of the class of the class of phenylethanolamines that is 2-(methylamino)ethanol substituted by a 3-hydroxyphenyl group at position 1. (Chemical Entities of Biological Interest Ontology, CHEBI_8093)
Genes: ADRA1A, ADRA1B, ADRA1D, CRP, HBB, KCNH2

## okt3
Genes: FOXP3, IFNG, TNF

## mws
Genes: NLRP3, STRA6, ZEB2

## c17
Genes: COL17A1, CRCP, CYTL1

## theta1
Genes: GSTM1, GSTT1

## ska
Genes: AURKB, SKA1, SKA2, SKA3

## cisternae
Genes: GORASP1, GORASP2, GOSR1, GOSR2

## menage
Genes: IRGM, RUNX1T1

## exostosis
A hyperostosis that involves formation of new bone on the surface of preexisting bone. (Human Disease Ontology, DOID_203)
Genes: COL12A1, COL4A5, EXT1, EXT2, IRS4

## endosteal
Genes: ADIPOQ, HIF1A, ITGA9, ITGB1, MCAM, NPPC

## mxi2
Genes: ETS1, MAPK1, MAPK14

## ketogenesis
Genes: FGF21, HMGCS2, MYC

## phc3
polyhomeotic homolog 3 (Drosophila).  (NCBI Entrez Gene Database, 80012)
Genes: E2F6, PHC3

## mir200ab
Genes: MIR200A, MIR200B

## phe357
Genes: GIP, GIPR

## fucosidase
Genes: FUCA1, FUT1

## deviated
Genes: NOTCH4, TP53

## dermatophagoides
Genes: BTNL2, FOXP3, GATA3, TBX21, TLR2

## ankylosis
Ankylosis is a arthropathy where there is a stiffness of a joint, the result of injury or disease. The rigidity may be complete or partial and may be due to inflammation of the tendinous or muscular structures outside the joint or of the tissues of the joint itself. (Human Disease Ontology, DOID_227)
Genes: ANKH, BMP2, BMP4, BMP7, NOG

## tretinoin
Genes: IGF2BP2, PDGFA, VEGFA

## nnmt
nicotinamide N-methyltransferase. N-methylation is one method by which drug and other xenobiotic compounds are metabolized by the liver. This gene encodes the protein responsible for this enzymatic activity which uses S-adenosyl methionine as the methyl donor. [provided by RefSeq, Jul 2008] (NCBI Entrez Gene Database, 4837)
Genes: AKT1, EFNB2, HNF1B, MT1E, NNMT, SLC19A1

## d15
Genes: ASPN, CALM1, GCGR

## miro1
Genes: DISC1, PRKN, RHOT1, TRAK1, TRAK2

## synaptobrevin
Genes: SNAP91, VAMP2

## pyridine
An azaarene comprising a benzene core in which one -CH group is replaced by a nitrogen atom. It is the parent compound of the class pyridines. (Chemical Entities of Biological Interest Ontology, CHEBI_16227)
Genes: AIFM3, NOS2

## p58
Genes: BCL2, DNAJC3, EIF2AK4, NUP58, PRIM2, VDAC1

## pp2c
Genes: PPM1E, PPM1F, PPM1K, PPM1L, TP53


Collection: GeneRIF Biological Term Annotations
